# Ion Channel and Phorbal Esters Signaling Pathway

Organism: Mus musculus
Source: SMPDB, Enrichment Map gene sets
Note: members projected from human orthologs

Genes (5):
Prkca Plcg1 P2ry2 Ptk2b Prkcb

Identifier: SMP0090032
